Organism: Homo sapiens
Source: miEAA, NPInter mature

microRNAs (7):
- hsa-miR-892c-3p
- hsa-miR-190a-5p
- hsa-miR-494-3p
- hsa-miR-539-3p
- hsa-miR-6893-3p
- hsa-miR-190b-5p
- hsa-miR-370-3p

microRNA set: PNKP
